Term: pulmonary artery
Species: Rattus norvegicus
Database: TISSUES (Jensen lab), knowledge channel; confidence from 1 to 5
Description: An artery that conveys venous blood from the heart to the lungs.
Identifier: BTO:0000778
Parent terms: is a artery
Aspect: BrendaTissueOBO

Genes annotated directly (1):
- Cnn1 (calponin 1): confidence 4, UniProtKB-RC
